interleukin-15 receptor binding
Macaca mulatta, Gene Ontology annotations

Binding to an interleukin-15 receptor.

Identifier: GO:0016170
Parent terms: is a cytokine receptor binding
Aspect: molecular function
Evidence codes: IEA electronic annotation

Genes annotated directly (1):
- SYK (spleen associated tyrosine kinase): enables, IEA
